Regulon: WRKY25 binding targets (part 1 of 2)
Species: Arabidopsis thaliana
Database: Plant Cistrome DAP-seq (O'Malley et al. 2016)
Family: WRKY
Product: WRKY DNA-binding protein 25
GEO sample: GSM1925696
Assay: DAP-seq on PCR-amplified, unmethylated leaf genomic DNA
Peaks: 15153
Target rule: peak summit from 1,000 bp upstream to 200 bp downstream of the gene start

Genes with a peak near their start (5322):
AT3G21960, AT3G09060, PnsL2, CP1, AT1G10745, AT5G04730, AT1G77770, AT2G38646, AT4G16400, AT3G48205, AT1G44080, NS1, SUMO3, RPA, AT2G40745, NAC102, AT5G42830, AT3G27330, UGT84B1, AT3G53770, MIR778, CYP96A13, AT2G41170, NHO1, SULTR3;1,
iqd21, AT1G31220, G18F, CALS1, AT3G44060, AT1G74680, AT3G06220, AT3G28630, ABCG24, AT1G69660, AT2G43690, MIR447a, AT4G20390, AT5G56560, GATA26, AT5G16140, VPS45, AT4G21140, AT5G67220, AT3G56330, AT5G60615, MEA, PRX52, AT3G12950, AT2G15590,
AT5G07600, LUH, AT4G11393, AT2G02960, AT1G73325, AT5G44380, AT4G33620, AT5G65820, AT4G15050, ANX2, AT1G29670, MCA2, MYB41, SDH2-3, AT3G51290, MAP65-2, AT5G19350, AT4G28380, NF-YB1, ZWI, THH1, SCRL20, MAPKKK17, SAUL1, AT3G02790,
AT2G27830, AT3G46680, MLO2, AT1G54445, SP1L3, AT4G24970, AT1G10580, AT1G53660, AT4G36500, AT3G62810, ERO1, AT2G24600, GPX8, AT3G55550, ETG1, AT5G53742, ROPGEF6, RALFL30, PYRB, AT2G33960, UCC2, AT4G33060, AT5G55440, BXL3, CAM3,
AT3G08600, AT5G62200, AT5G07650, AT3G10195, QRT3, CSN5B, AT5G44090, AT5G13940, AT3G09430, WAVH2, AT2G42780, NADP-ME4, AT1G64583, AT5G35375, AT1G76640, AT3G44785, CLPR1, AT1G49030, AT4G18250, KEA4, AT5G14260, FCLY, AT5G05657, RLP13, AT1G56060,
MIR829, AT5G21070, AT2G22230, AT3G60860, AT4G31480, ALAAT2, WRKY35, FH8, SOFL1, AT5G66270, OSB3, AT3G22910, AT2G03821, AT5G54170, IGMT2, AT4G24780, AT3G57640, AT3G03828, AT5G35604, AT3G22920, PBL1, TBL33, CXE20, SK1, MYB80,
PDV2, MYB2, AT3G48450, AT4G33140, AT1G10400, WAVE5, AT1G69350, AT1G12160, PMP22, AT5G08460, SPL12, SUFE2, AT2G31130, AT1G15760, AT5G37870, AT2G04050, HYD1, AT3G05460, PSY1, NANA, AT4G08360, AT3G13430, AT1G48950, AT1G72855, AT5G37474,
AT5G23903, MIR173, ENODL5, AT1G67910, AT4G02325, AT1G01660, AT4G34600, FRO3, AT4G11950, AT1G27890, AT4G14450, SKS6, AT1G57790, AT3G52170, CRK38, AT1G24440, AT1G77992, AT3G47543, DUF6, AT1G30720, AT3G63450, UGT84A2, AT3G05510, CRK36, AT3G24360,
CESA5, AT5G59650, AT1G59570, AT5G39990, GPCR, AGL44, AT1G67635, BEL1, AT3G22180, PH1, AT1G09195, AT4G15053, CRK11, AT4G08330, AT4G18110, AT2G21930, AT5G11970, AT1G12030, SMC6A, EFR, AT4G09775, AT5G41675, MTP11, AT1G23710, RGF7,
AT4G20460, PHT1;4, AT4G32060, AT5G66600, AT1G04330, GEA6, NDB2, J3, LigB, PRPL28, AT3G21351, AT2G32110, AT1G56680, AT5G12400, emb2739, MYB51, AT2G43580, KUP6, RABA1e, AT1G70810, XPO1B, AT1G50830, AT1G56140, AT3G50900, AT5G63195,
GRP19, AT2G39518, AT3G10590, AT5G10890, DDB1A, AT1G33610, KUP5, CLE6, AT4G11270, AT4G22530, AT3G17410, AT2G44920, AT3G04360, AT1G53635, AT1G10850, DRL1, AT3G61300, AT1G21928, AT5G11325, AT3G23510, AT4G24265, PHT4;6, AT4G23440, RFR1, AT5G19970,
BZIP17, AT1G27470, AT1G47497, ENP, ADR1, TT10, AT1G11050, DEL3, AT1G10740, AT4G01860, BHLH32, EHD2, AT3G49370, YLS9, ISPD, BG_PPAP, AT1G04490, GSTT3, CYP705A33, AT5G47940, AT1G76140, AT1G63820, VLN4, COX10, AT4G31930,
AT2G02515, LACS4, AT5G47635, AT5G03837, AT5G53990, AT5G10455, AT1G51670, AT3G51265, TAP46, SAP10, SAUR21, AT3G44510, AT5G58740, AT5G18661, AT3G08910, AT3G01961, AT4G14810, AT1G66880, AT3G23390, GH3.1, AT4G17940, TAF7, ABCG28, AT4G10110, AT3G22510,
XTH18, AT2G03937, AT5G43040, AT5G45745, AT3G55680, AT1G69550, AT1G16950, AT5G61990, AT5G40590, AT4G21720, 5PTase12, AT4G19645, MNS3, RBL1, AT1G53110, LPA1, ALY2, hemb2, AT4G23860, MKK2, AT5G06560, AT4G15060, AT4G40020, AT1G56540, AT5G04267,
AT5G63200, AT3G19360, LCR24, AT5G27238, AT2G43890, DGD2, MSRB8, AT5G47390, AT5G42010, AT1G74448, ECA2, AT3G47090, sks9, AT4G20100, AT5G55830, PANK2, AT2G27310, CYP78A8, GTE2, AT2G29520, AT1G74620, AT3G44280, AT3G05400, AT3G58140, AT1G09260,
ATSAC1B, AT1G73340, AT1G07170, LEA, AT1G68140, AT3G57470, AT5G47480, AT3G57730, AT2G03955, AT2G35030, CKL13, TRI, AT3G47020, AT3G51500, AT1G61910, AT2G23450, AT5G59270, AT3G48240, PP2C5, AT4G32924, AT2G10014, RAD51C, AT5G52140, AT2G32295, AT1G80200,
AT1G09220, NRP1, AT2G10965, AT3G59620, AT3G45440, AT3G60270, PUB39, TH8, LAG13, AT2G32340, AT3G63070, AT1G51805, AT2G41950, ASA1, AT1G75163, PAPS2, AT5G40960, AT5G25450, AT1G11240, WRKY29, AT1G67310, APC3, CBL7, CAT2, AT4G24300,
SKdZeta, MPK2, UBC4, CDEF1, CKB3, AT5G29054, AT3G05390, WAKL5, AT3G23171, A/N-InvC, AT2G32580, AT5G07610, EMB1290, AT1G65486, AT1G67520, FHY3, AT1G48490, ERF15, AT5G09670, AT2G41550, CHX26, GAMMA CAL1, AT2G11910, AT2G18690, AT1G04000,
AGL57, AT1G13485, AT1G06590, AAE5, AT3G48570, VPS26A, AT5G06120, AT2G33910, AT1G15810, AT1G12760, AT1G03220, PEX11A, AT1G61475, CNX5, MAPKKK14, AT4G08250, DPB, AT5G60320, XTH12, AT5G43175, AT3G22350, AT4G09130, MPK3, CKS1, AT5G65490,
AT3G46280, AT3G44800, AT4G11690, AT1G30020, AT3G13440, EPC1, LOG3, EMB3129, AT3G03700, AT5G01670, HVA22G, AT2G30850, WNK2, AT5G38910, SLP1, CAF2, AT5G42420, DWA3, SEF, UGT73B2, AT5G02680, RLP31, UGT71B5, AT1G78310, AT5G48440,
AT5G03445, HYR1, AT4G19970, AT4G18670, ICK6, HAP8, AT1G12070, CRF2, AT3G19660, AT4G27810, MKS1, AT3G52748, P4H2, CRK18, GRP14, AT1G69825, AT4G32630, SYP121, AT5G05990, AT3G15395, AT4G36660, PDF1.4, PSAK, AT3G17850, HLECRK,
AT1G59865, APK, PP2-B13, AT2G24620, AT5G22480, ADF2, CYP705A13, AT3G24508, AT5G25930, LBD35, NAC094, AT1G09520, CYCB2;3, WRKY9, AT1G52050, AT4G03370, AT5G56770, LCR47, ATG2, AT1G51820, PDIL1-3, AT4G20080, AMSH3, AT4G16195, AT2G39540,
AT3G25610, AT1G56180, AT5G10070, HDK, AT4G09110, CLE41, IAA14, AT1G24320, AT2G21520, CYP721A1, AT2G31425, MIR776, BAP2, AT3G28450, GER2, RGS1, AT1G29160, LIL3:1, AT5G13720, AT3G63320, PHT1;9, AT1G26300, AT2G28507, AT5G44582, AT3G15240,
AT5G22920, MAMI, AT1G72870, AT4G39700, AT3G55810, RAC6, FAP1, AT5G18360, AT1G30860, AGL71, GalAK, FAR4, YUC11, IBS1, SOS2, AT5G20181, KT1, EMB2421, GSA1, AT5G19300, AT3G46360, MIR393b, AT3G11405, iPGAM1, AT5G55040,
NFC5, CYP705A8, SYP32, MAF1, GILT, AT5G39850, AT1G71080, AT3G52105, AT2G42360, AT5G15022, AT2G40995, AT5G28610, AT1G43680, SUF4, EIF3G2, MUB4, ROP9, AT2G21550, AT1G19410, AT1G51823, AT5G39365, AT4G01780, AT1G26515, AT3G47910, AT1G14549,
AT1G01350, AT5G48605, PIRL6, AT1G27480, AT1G01100, AT5G08450, AT2G40205, AT4G01870, TTA1, NF-YB2, AT1G66360, AT4G25030, CDC45, AT1G34750, AT3G29970, WVD2, AT1G30972, AT1G72220, AT4G27190, TRM18, CYP89A5, AT4G39930, ENT4, GCS1, AT5G23970,
AT1G07485, ADK1, EB1C, AT3G29010, AT2G41590, PAP26, OFP16, AT2G33930, AT1G75300, FIO1, LBD13, PRF4, AT4G24480, UBC25, AT2G27420, AT1G65500, MIR777, RK3, AT1G66910, AT2G28120, AT2G29910, AT3G58610, AT3G26934, NUDT10, AT4G11340,
GUT2, AT4G00905, CNGC8, BME3, AT5G38890, NPY5, AT5G40970, CYP705A12, ICK3, AT2G28770, AT1G61200, AT5G22860, AT4G31000, ZIP9, PDIL1-2, AT3G61389, TLP10, AT1G61105, RIN3, AT4G36170, AT1G48280, AT3G29638, CRK32, CAMS1, SEC14,
AT3G13404, EDA8, MYC2, SRS2, AT4G29735, SIEL, SAL2, AT4G23870, AT1G06640, AT3G15710, AT5G40460, AT5G21950, AT5G48500, AT2G39530, A/N-InvD, ACLA-3, LBD32, AT5G08350, AT5G28052, AT4G31010, BSK4, PROT2, AT3G19630, MYB31, AT2G17110,
TSBtype2, AT3G45910, CRR6, AT1G19680, AT1G06980, AT1G69980, PUP8, NPL41, AT4G40011, LAC17, DUT1, AGP11, SDH7, AT2G15292, AT5G15030, AT5G51400, AT4G22960, MIOX5, AT2G45730, AT5G25050, AT3G19615, PUB9, HEMG2, ULP1A, COS1,
AT5G61370, EPF1, AT3G15357, DUR3, AT1G19020, RPT2a, AT2G27090, AT5G24940, AT4G09780, TT12, TCP4, AT1G02475, AT1G76610, AT1G67035, AFP3, AT3G23690, RPS1, PUM6, AT3G45180, AT2G14878, AT3G48420, ZIP11, AT5G54860, AT5G15560, AT2G18670,
AT5G16680, CRK34, MUM2, AT4G08370, AT3G26950, AT5G54370, AT5G50890, AT5G37230, AT1G10900, AT3G55677, CCR1, RTL1, AT4G34960, AT4G18460, AT4G23720, AT2G23321, HIR2, JAX1, AT5G21090, AT3G21338, AT3G48440, AT2G35260, AT3G56410, bZIP23, RUB1,
AT5G14860, RKD4, AT3G09480, RLP52, FSD3, AT5G47740, AT2G27500, AT1G26380, AT3G51930, LCR60, IRX15-L, EXO70C2, LPAT4, AT5G53110, ABCA7, UBP21, AT5G56200, AT1G28510, AT1G01970, ASG7, EXO70H7, AT5G07140, AT5G59930, AT1G14225, SD2-5,
AT3G29000, AT5G57535, SYP112, AT3G15534, AT1G12211, AT2G44290, NRPB12, AT5G01760, AT3G61118, AT4G27050, FQR1, CYSC1, AT3G50695, APO1, AT3G06640, AT2G45406, AT2G21230, AT3G57790, AT4G11210, AT1G15790, AT4G24310, PDS3, WDR5b, EDA3, PTAC18,
AT1G13609, VAP27-1, PYL3, AT5G55855, CRK31, AT4G15150, NOP10, AT1G18382, PAO4, AT1G73655, AT3G22845, AT5G63260, AT4G20470, ICE1, U12, AT3G44805, RPM1, AT5G04840, AT3G21940, ETFALPHA, PI, AT1G05675, AT5G57230, AT1G74750, PAP15,
AT3G04721, AT5G15050, AT2G33170, RABA6b, AT3G11402, AT3G03000, MIR393a, AT4G22850, AT2G06025, AT1G50020, AT1G02620, AT4G16800, AT1G54355, AT4G15120, ACLA-1, AT3G01329, AT5G45310, AT2G38870, AT4G36510, AT1G19460, AT2G43610, NUDX25, AT1G19025, AT1G02610, AT3G58520,
CYP705A23, SCRL13, PROPEP2, SUVR1, AT2G44120, AT3G43240, AT5G25640, AT1G02040, AT4G01700, AT3G53580, AT3G62850, AT1G78780, AT3G50550, ANK1, AT2G43760, AT1G44130, AT3G53170, PP2-B14, HBP5, AT3G24332, AT1G35610, MYB58, AT4G16710, WRKY75, AT5G16210,
AT3G59052, RALFL22, AT1G70209, PLL5, AT4G37710, AT3G50180, RPS14, AT1G13750, ATHM2, AT3G61840, ARL, U2.5, AT3G45990, AT5G47950, AT3G07590, GSTU7, HEMA2, MAP70-2, CRK3, AT4G12840, AT3G46850, AT3G61410, AT3G18250, AT5G35950, AT2G04860,
PUM14, FYD, AT2G18162, HCEF1, AT3G59750, AT5G40595, AT2G45434, AT1G26390, AT4G04360, AT1G13490, AT2G34315, AT5G57720, NGA2, AT3G58720, CCX4, AT2G44860, AT2G24693, AT1G11740, LON1, AT1G14450, AT4G17260, AT2G35640, AT1G01940, NiaP, AT1G21520,
NPY3, AT5G18500, AT5G54850, AT1G32720, AT5G16030, HIK, MRN1, AT3G47830, AT2G46662, AME3, AT3G42550, PEX19-1, HVA22C, LSM3A, AT4G04745, AT1G60830, EMB2757, AT5G50840, HSF A4A, AT5G07315, AT2G01560, AT1G28940, CCP3, AT1G07476, AT2G41160,
LYK4, AT5G25080, AT1G71710, SCPL19, AT4G39110, AT1G33970, AT4G34412, DAN1, AT1G07200, AT1G74770, RAV2, AT1G36970, EMB3127, ATOBGM, AT4G13690, AT5G66631, AT2G32090, NIP4;2, PHO2, AT4G11521, AT1G24330, AT3G44830, CER2, SCPL15, AT1G63950,
AT5G19390, AT1G53930, AT1G06923, AT4G19460, AT1G27350, TIM13, AT5G32450, EDA18, AT1G52000, PDE149, AT4G01245, CYP705A28, AT5G60350, PUB12, CML37, AT5G62440, AT1G70950, ckl4, CLE43, XLG2, GPX7, RBL6, AT5G52390, AT1G51890, RHA3A,
ABCI12, AT1G07310, CAD9, AT1G76070, AT5G02960, AT1G07580, ZIP6, MYB3R-3, OEP7, ABCA4, AT3G55700, AT2G29310, LECRKA4.1, AT3G29790, GSTZ1, AT1G15490, AT1G03440, PPX2, AT5G06450, MEI1, ILL1, AT1G11185, SR34b, AT1G71691, AT3G53080,
AT3G43250, AT4G12870, ACT7, AT2G33090, AT1G33420, NPR4, SWEET2, AT5G67340, ARL1, AT5G41300, AT1G55690, AT5G53905, AT4G12150, SYP122, AT4G05160, AT4G00890, AT1G80230, NRPD7, GSO2, AT1G17330, GSTF7, EML3, AT2G19980, AT3G09925, SMT2,
CCR3, AT2G29250, ABCG41, AT2G39500, AT3G01920, AT5G53910, AT5G45740, HHP2, CSN6B, AT5G52970, AT5G26760, AT5G58800, CSN5A, AT1G04720, BHLH92, MIR319a, PROPEP3, AT1G50440, TGG1, ELF5A-3, AT5G42325, AT1G15030, AT3G15430, AT1G30700, PLA2A,
AT1G17850, AT2G13350, AT4G30640, AT3G07320, AT3G17920, PBD1, CYCD3;3, AT4G27350, HA4, RAB7A, AT5G53486, AT1G23201, ECT11, AT5G42895, AT5G18370, GATA16, AT1G17450, FBH1, GBF1, AT4G24630, LSH4, AT3G02250, AT5G56260, AT5G14130, AT5G42440,
RBOHA, AT3G50130, AT5G40540, AT2G35140, HRS1, VGDH1, GLR2.9, CAM9, AT5G59060, AT5G41720, PCS2, UGT84A4, AT1G57650, AT1G03030, AT3G61035, AT3G32047, scpl18, SUB1, HB26, ABCE1, SCAR4, AT3G43470, AT5G54220, AT3G44400, EXPB1,
AT3G22800, AT1G53350, AT1G22200, 2A6, Nek7, RPL12-C, AT2G46160, EMB2766, AT1G50080, CRK37, DWF5, AT1G49850, AT5G61470, AT1G05575, AT5G57747, PDAT, AT5G59330, ZAT11, KOR2, BIK1, AT5G58610, AT4G02140, AT3G03680, AT1G25682, bHLH39,
AT4G13500, WOX4, NAC042, AT5G38210, ATMDAR2, GMD1, AT5G44470, IAGLU, AT3G51340, CYP81D5, CB5-C, NDA2, BGLU3, AT3G48710, AT5G04980, NRPB9A, AT3G06520, HAL3A, SWP, AT3G57850, LYM2, MKK4, CEN2, AT1G77655, AT4G28440,
OWL1, AT4G36210, AT4G35070, AT1G70420, AT3G28700, MIR166e, AT1G12500, AT4G12270, IOS1, AT4G00200, AT5G63168, AT1G28685, AT4G22650, CRLK1, MIR870, CYP71A22, AT1G61440, AT5G48660, UGT85A1, AT3G27930, AT1G74990, AGL91, AT5G02550, AT3G25720, AT1G78640,
SUVH7, AT1G05450, AT5G40680, AT2G33890, AT5G09711, RHL2, AT3G13650, KAC1, AT1G27170, AT5G09672, AT5G28690, AT4G25660, AT4G15070, CKX4, AT2G29995, WRKY25, AT1G20920, AT5G54790, AT1G60970, AT1G43910, RALFL31, AT5G57820, AT2G44090, AT5G38610, AT3G13432,
AT4G16180, AT2G20110, AT2G36410, AT2G20780, AT5G38900, BSU1, RAP2.7, AT3G02242, AT2G01790, AT2G16245, AT4G14805, AT4G03440, RPK1, CENP-C, PC-MYB1, SWI3A, AT1G52460, AT2G20835, EER4, AT1G48150, RLP51, HMT3, AT5G04310, AT4G01925, AT2G36571,
PUB24, RAX2, AT1G07473, RFO1, MPK17, AT1G01670, emb2726, AT1G14260, AT1G12100, CHX27, AKR4C11, AT3G10260, AT5G25170, AT2G22650, AT5G35370, AT3G44230, RLK1, AT1G11040, AT3G56810, AT1G05085, AT2G27590, AT1G33760, AT1G25360, AT3G24580, AT4G23080,
AT4G09630, PSAD-2, DEL1, SERAT2;1, AT4G36970, AT1G61170, AT5G07980, AT1G11500, AT3G24506, AT2G32600, AT2G30890, AT5G20060, AT2G35410, AT3G21980, FRS4, AT4G38552, AT1G78250, AT5G19710, AT3G16712, BZIP28, AT4G11630, AT1G03260, AT5G27330, AT5G46950, GL3,
UGT72B3, AT5G36980, AT5G01710, AT1G23510, AT5G01712, AT5G35526, AT5G11360, AT3G21130, AT1G03370, YLS7, BIP2, AT4G34480, AT1G13550, AT5G51380, PUB17, WAKL2, GRF5, CRK19, AT5G38020, MYB1, ACX1, AT3G49410, SCRL5, AT3G32030, AT1G13607,
AT3G27210, AT4G36430, AT4G26480, AT5G22690, AT2G30660, AT1G52325, AT1G66790, TRX2, AT3G53600, PGIP1, AT1G05170, AT3G59240, APE1, AT3G18560, CRK40, AT1G62010, XRCC4, ACA1, AT4G32390, AT5G16060, AT3G20640, AT3G15220, AT1G62310, TBL5, AT5G66530,
RCD1, MAF5, PEX11C, AT2G33847, AT5G38270, AT1G21326, AT3G20510, AT2G30060, AT3G55050, XTH13, AT5G26717, ABCG16, ENODL6, PBA1, VSP1, TXR1, WRKY17, CCS52A2, SmD3, AT1G35430, SBH2, AT5G14530, EMB2083, AT2G42060, PBS1,
AT4G18840, GGPS6, TBL39, YAO, AT1G03990, AT4G33740, PHYE, NIP4;1, AT5G66480, AT2G37310, BAK1, AT3G58370, AT4G25020, AT1G80510, AT2G39710, SWI3C, APK2B, UGT71C5, MIR845a, AT2G25310, LCR21, AT5G54855, AT3G09330, AT3G11500, AT4G10170,
LCR29, AT3G10200, AT4G09770, AT5G60000, PP2-B5, AT5G52380, XGD1, AT4G09090, UBC9, CRK23, PSKR1, AT5G46871, APTX, AT3G06070, ACD6, AT2G28970, AT1G09245, AT3G11420, AT5G47730, AT3G12100, AT5G58412, AT1G26690, AT2G20950, AT1G70185, AT3G26860,
AT4G35130, AT4G11450, AT5G55100, AT1G05577, RPL4, RAPTOR2, AT2G02550, AT3G14205, PAM68, AT4G27745, AT3G22030, AT4G38060, AT3G58830, RING, RHD3, SIP1A, SERK5, AT1G10410, AT2G02570, AT1G57720, RTL2, CYCB2;2, CDPK19, CRK26, AT3G60540,
AT5G61835, AT4G13330, SAC3B, AT5G14850, PUP7, PRP4, AT1G56270, LQY1, AT5G47150, AT1G48210, AT2G33900, TBL2, ABCB17, AT2G39390, AT2G21840, AT5G57200, SCRL21, AT3G29830, AT5G67410, AT1G11160, AT4G10050, AT4G07990, AT1G09370, AT3G46110, RECA2,
AT5G11000, RBK2, AT5G55460, AT3G05150, MYB4, RRTF1, AT3G59470, ROPGEF13, AT1G72720, AT2G02490, MTM2, AT2G39170, RHS17, RBL14, LCR27, HA7, AT2G17740, AT1G70949, MEE40, AT2G03110, AT1G48640, AT5G51340, PSF1, HMGB2, AT3G29152,
TPR7, RHS19, CPK31, NAC038, PER4, MIR407, AT5G09570, AT1G60420, CYP71B6, AT2G47630, AT4G09300, AT3G54190, AT1G68110, AT3G48220, AT4G23330, WRKY58, AT4G03020, AT3G28750, AT1G72141, AT1G69160, AT3G54910, AT1G17150, CW9, WAKL10, CYP81D7,
CRL2, GLU1, SCP2, AT1G68470, AT1G03820, AT1G67880, AT5G24220, AT4G26380, AT3G05230, UVR8, AT5G28320, AT4G11000, PP2-A7, OFP14, AT1G63522, AT5G52815, AT5G48020, AT3G04020, MVD1, AT1G66080, VSR4, FMO GS-OX5, HINT4, AT5G60010, AT5G25770,
LYM1, APR3, AT3G14540, AT1G73970, AT2G38905, NF-YB12, AT4G16190, PUP19, RLP4, AAT1, AT2G25250, HB25, LCR67, AT4G32105, AT4G24090, UMAMIT15, AT4G36150, AT3G44326, AT3G51440, ILL2, CRK2, AT3G44970, TAR1, PLP5, AT3G17770,
AT3G05685, AT3G62360, TAS1C, AT5G64100, AT5G46650, OBE1, AT4G13110, AT3G04300, AT2G29430, AT2G41790, AT3G63400, AT3G18950, AT5G01732, AT1G18485, WRR4, HO3, IWS1, CCR4, AT4G29780, CPK25, PRR7, AKR4C10, ELF4-L4, AT3G55646, GATA27,
AT4G32000, CHR17, AT4G11930, AT4G31960, IAA2, AT5G22850, AT2G27080, AT5G59990, GSTU8, AT3G19663, SCL5, AT3G22260, RTFL5, AT2G35540, AT5G49000, AT3G61560, AT5G50760, AT5G49990, AT3G22160, AT5G23510, AT5G61260, AT4G40065, RPS2, AIR12, AT1G50920,
AT2G12646, SYP131, ABCB28, AT5G36900, RDUF1, AT2G24970, AT1G13310, AT3G09960, Cand1, DLAH, AT1G35330, AT3G04180, FKD1, AT1G23170, DHAR3, AT3G52520, AT1G01980, AT1G37007, AT4G07820, AT5G59500, PSY1R, AT3G04970, AT5G06330, OASA1, AT1G26430,
AT1G76450, AT3G46540, MSRB9, AT1G55265, PRR2, AT5G05400, AT3G04545, AT2G02730, AT2G42300, AT4G10730, B120, LAP1, AT3G50200, BGLU27, AT3G24510, AT2G30984, AT4G31130, AP3, TRX z, AT5G48770, MYB9, AT5G18630, AT2G40020, AT5G13890, AT2G19010,
AT3G08762, AT2G17710, AT4G14390, AT3G63360, AT3G16530, COX19-2, AT1G54700, AT1G61750, CYCP4;3, AT5G35940, AT5G50030, AT1G21940, AT3G61113, AT3G01331, AT1G06610, AT4G36197, AT5G37210, PKT4, PP2-B2, MIR166b, TAF2, AT5G38905, mtACP2, AGL97, AT1G47265,
AT4G24290, CPK7, SK32, AT1G59835, ABR1, EXO70C1, AT4G11216, AT4G18593, AT2G33010, AT5G09876, AT5G57960, AT3G53775, AT3G15358, AT4G37685, AT5G52840, AT4G31460, AT1G17600, CPK9, AT4G35610, SVL2, AT1G12150, AR401, AT5G57510, AT4G20770, ELF4-L1,
AT2G29150, AT1G74780, RH39, AT5G60260, AT5G16870, HAG2, AT1G45236, SPT1, UGT75B1, MO1, UGT76E1, STOMAGEN, AT2G20350, AT2G39040, AT5G24080, AT1G57906, AT1G30730, AT5G13950, PSKR2, AT3G02710, AT2G37190, AT1G51790, AT4G39952, AT4G18596, AT4G22840,
AT1G45230, AT4G03135, AT5G32440, HMT-1, AT1G11100, AT1G25390, HAT9, RABA5d, CPK6, AT4G23740, AT3G07195, AT1G50820, AT1G67050, AT2G04300, AT5G06540, AT3G19550, RTFL4, AT4G24050, AT1G60545, TCP20, AT5G40855, UBP1B, AT5G41071, AT1G65720, AT2G43620,
AT2G30840, AT5G10540, MLO14, AT4G03480, Cand7, AT3G06710, AT3G27950, AT4G00810, P4H5, HAE, AT1G07175, AT3G56200, AT1G24230, AT4G19370, AT5G14495, STOP1, AT3G15910, AT5G66090, AT2G23270, AT3G16180, CSLA14, AT5G41660, AT3G17530, AT3G16565, AT4G09530,
AT2G30032, AT2G13770, AT1G33270, AT5G06380, AT5G23340, AT5G17110, PTEN1, AT2G14160, AT5G54100, IRT1, AT5G38990, HMA5, EDA21, AT2G05140, AT4G23520, CTF2B, CPC, AT1G61420, AT5G25320, emb2746, AT1G08900, AT3G13662, AT1G17350, AT3G22430, NTT1,
HAI1, GSTL1, NUC-L1, AT4G22310, AT1G52900, CBSX4, ATAUX2-11, TBP1, BIA1, AT5G32619, CLT1, AT1G15530, EDA39, JAC1, ABCG29, AT1G42430, AT5G59700, TGA6, AT3G48640, AT4G34550, AT5G63350, AT2G40520, AT5G48540, AT3G45840, SPL,
AT5G65170, AT3G20220, AT2G39210, AT5G40690, AT5G11290, AT4G31136, AT3G06920, AT1G21730, AUL1, AT3G56610, AT5G10690, AT5G55560, AT4G02540, AT5G10605, MIR842, WRKY15, AT3G07200, AT2G24880, AT3G56730, KCS7, AT4G09420, AT1G24062, AT3G60420, TAF4B, FEZ,
AT2G41640, AT5G02420, AT3G23480, WRKY31, ERL1, AT3G56390, AT3G51220, CIPK21, AT3G24929, AT5G10504, AT1G59740, PRS3, BGAL3, OPT6, CYCB2;4, POL, AT3G66654, IDL1, AT1G80520, IDA, GS2, CYP97B3, CRK15, RRA3, XTH2,
AT1G13605, APRL7, UNE14, AT3G03570, VGDH2, NUDT3, LRX1, AT1G73530, CNGC10, AT3G04600, PRK1, PES2, AT2G17525, AT1G53370, AT1G13480, PLDGAMMA1, AT5G38440, SUO, AT4G16235, APRR6, IMK2, MYB25, AT2G34330, AGL81, RLP36,
AT3G27150, LEA14, AT3G57280, AT1G62301, nPAP, AT5G49690, TLP9, AT2G14289, AT3G27416, AT1G76185, TBL28, CYP706A1, AT5G37240, AT3G54940, AT4G16080, AT5G51470, AT3G28193, AT1G79570, UGT85A2, AT5G61660, AT5G15880, AT1G50950, AT3G61390, AT1G33600, TIM44-2,
AT1G51370, AT1G65907, GulLO4, AT5G45760, AT5G57790, AT1G30060, AT3G12910, AT2G47115, MIR773a, AAC2, AT5G01110, AT5G04070, VIK, TAS2, MSD1, AT1G12380, AT2G40113, KNATM, ABCC7, NRPB10, AT3G61010, AT5G63500, KIPK, AT4G14165, AT3G55840,
AT2G36895, FLS1, AT2G39980, RPS4, PHT4;3, Cand6, FH4, DOF2, PUP18, AT3G53810, AT1G72060, AT1G61575, AT1G33475, AT5G44065, LETM2, AT4G37480, AT2G44390, NUDT20, AT4G08895, AT1G20770, AT5G03660, AT2G39860, AT3G28570, AT1G51840, AT5G06990,
AT4G01270, AT5G53030, AT3G14140, AT3G01880, ATBFRUCT1, AT1G33840, AT1G11540, AT5G55610, AT5G60240, AT5G25422, AT4G29548, AT2G03850, AT5G05310, AT1G01448, MYB120, PTAC3, AGP27, AT2G40010, AT3G55780, AT1G33880, GLR1.3, AT3G57740, TBL10, RLP22, AT2G43780,
MYB102, AT4G30230, AT1G27150, PDF2.1, POLD3, AT4G37700, MSI1, AT2G31800, ML3, EXO70H2, AT5G23820, AT4G33840, CID5, AT1G63070, AT1G11200, S6K2, AT3G63380, AT5G03030, AT5G08060, AT1G71060, CCB3, AT1G16670, TEJ, AT2G47820, PEX11D,
AT5G58150, AT2G37220, DEG15, AT1G04830, RGXT2, AT2G04115, ABCF1, AT1G64840, AT2G21187, AT1G47370, AT3G42970, AT1G13380, AT5G57580, AT5G60750, FUS3, ERD5, AT2G16595, AT3G54200, AT3G07510, PUM20, AT2G25735, AT1G66800, TDR1, AT5G15360, AT4G08850,
CYP71B2, SZF1, AT3G03826, LOL2, AT2G29220, HAT14, scpl26, LYK5, AT3G45670, UBC1, RH36, AT3G57400, DIP2, ADF11, PHB5, CDPK6, WRKY27, AT3G04960, AT4G10540, CES101, GH9B12, AT2G43590, AT2G09795, NUDT5, SQD1,
LCR59, AT1G43000, CKS, AT5G60470, AT5G62110, AT3G55820, WRKY41, AT2G45500, AT5G15000, AT4G10030, GAT1_2.1, AT5G51670, ALB1, AT5G37480, AT1G55830, ACT11, AT5G41740, AT3G19120, BAG4, FUT8, AT5G50130, AT4G13540, FLS2, AT4G38490, AT4G03460,
MGT5, AGO4, bZIP2, PHOS34, WRKY47, AT5G61390, HB24, CHI, YDA, AT2G17043, LCV1, AT2G45850, AT5G44600, RSH4, AT3G28250, ANX1, PAO3, AT4G17250, AT5G51410, AT3G01270, AT2G24170, BCA6, FRD3, AT1G74360, NUDT9,
NAC052, FBW2, AT1G07520, AT5G56960, AT3G04700, AT3G19800, CYP81D8, AT4G02250, AT1G52780, AT4G13370, AT4G17590, AT5G59190, SPPA, ABCI13, AT4G26770, AT4G01890, AT1G23330, LCV2, ATBET12, ORC3, AT2G38255, AT1G01390, AT3G20430, EDA6, AT1G66780,
UF3GT, AT5G27495, AT3G51450, AT4G16355, AT3G15480, NRPD4, CESA6, UTR1, AT4G39900, OPT9, UPS3, AT3G20160, AT5G49555, AT1G77810, CLH1, LCR50, WOX14, ATPQ, AT5G58660, DABB1, CPK32, AT2G18940, AT2G44360, PERK9, ABCB19,
FH19, ATAF2, AT1G28830, AT3G10250, MEK1, SRFR1, AT5G64541, PDX2, AT3G21755, ERS, GPAT9, EXLA3, AT3G29636, AT3G19780, DAR3, AT2G20562, AT1G69000, AT3G21620, AT3G33187, AT4G00955, AT3G16120, TBL42, AT3G44630, AT5G59790, AT5G38340,
PSD2, AT3G02430, AT5G28830, UXS3, AT5G23900, AT3G01323, AT5G22680, BZIP49, AT1G28375, AT4G27620, AT4G11900, AT1G61490, AT2G20830, SPI, SNRK2.5, ILA, HAP6, GH9B1, AT1G29980, AT4G01960, AT5G59260, AT1G52530, AT1G71015, AT1G68180, RLP15,
AR781, LUL4, AT3G02840, AT1G79390, AT1G28930, AT4G38550, EXO70H1, SAE2, MET1, AT1G27820, AT2G23830, AT5G41100, AT3G16117, AT4G15140, MIM, AT3G06142, AT1G45229, AT3G25200, AT5G41750, CYP81D3, AT2G47200, AT4G17950, AT1G02890, SLY2, AT5G62370,
AT4G28706, AT2G37975, AT3G15550, AT2G44770, AT3G25600, AT5G59410, COBL7, AT3G56320, AT1G51850, AT5G56480, AT5G46915, AT2G24735, QSOX1, ATXRCC1, AT5G62560, AT2G24140, AT1G69900, AT3G44180, AT5G49680, AT4G16162, AT2G29340, AT3G17120, MYB6, AT2G28990, AT3G18580,
TCL1, AT4G24170, AT4G33565, AT3G01580, AT3G13594, AT3G01202, AT5G45240, Pol{lambda}, AT2G34950, DREB2C, AT4G26940, AT2G15830, ABCB27, AT1G07710, ABCG33, CIPK22, AT4G19730, AT5G54460, MIR167b, AT4G39360, SYN4, HAC2, AT5G09780, AT3G52060, AT4G13180,
AT5G03380, AT3G25490, AT5G55132, AT5G03370, AT5G62550, HXK2, AT5G64120, AT5G55960, AT3G48237, AT1G49800, AT2G18420, CYP705A9, HB-7, TI2, URE, SK18, NF-YC6, OLI2, AT5G39630, ZCF125, AT2G46915, AT1G71520, AT1G74790, RLP50, MC7,
AT5G66810, AT1G04390, AT4G02405, AT5G24316, BGLU16, DRT101, AT3G55672, PTR4, AT3G18350, GER1, GP ALPHA 1, AT1G52857, AT1G02410, BET9, NUC-L2, AT4G18465, AMK2, AT3G61200, AT5G01950, ACS6, AT5G49120, AT5G51270, ERCC1, AT3G22053, QWRF7,
AT5G67010, AT5G66675, PAKRP1, AT3G20820, AT1G51620, AT3G01328, AT1G29600, IRX1, MEE11, AT3G54780, PBS2, IGMT1, ERF9, RER1, AT5G48690, AT4G29550, AT5G13590, UTR3, SCL13, DEG8, BBM, BGAL16, PPX1, IREG3, AT3G52580,
AT4G24160, AT1G77270, AT4G36750, OTP86, AT4G17215, AT2G22030, TAG1, AT1G67470, IDD2, AT5G02021, PIP5K3, RDUF2, AT1G53120, AT4G10500, HO2, AT3G03500, AT3G17070, AT1G70500, AT1G75620, CHX9, AT4G33160, AT3G48080, AT2G43090, LCR39, AT1G56553,
AT1G06480, AT5G66250, AT3G52610, AT5G36925, AT2G32905, GNC, SPHK2, AT1G05140, AT2G31862, ZPR4, AT2G22426, GSTU12, AT2G23230, IAA30, YLS8, AT3G10020, AT2G20463, AT5G03360, SK 11, AT3G18790, AT2G14835, VHA-E3, AT4G08450, GH9B10, AT4G28340,
AT2G34670, AT4G33820, AT5G66080, AT2G32450, AT1G05205, AT2G25355, AT5G46780, RD28, AT1G21770, AT5G23989, AT1G53610, APT1, AT5G46325, AT4G32360, AT4G20000, AT5G39390, AT2G33970, AT1G77765, TUBG1, AT1G65483, AT5G60570, AT5G39640, AT5G51160, AT3G10750, PGL34,
YSL8, AT4G12850, DRB3, AT4G08555, BGLU17, AT3G14880, ILR3, AT5G54760, AT5G56350, AT1G12451, AT3G63510, AT3G61400, 3xHMG-box1, ABCB11, AT2G47890, AT3G20260, AT5G66910, AT1G50740, AT4G38820, AT3G49130, AT3G50160, AT1G20120, AT1G73980, AT1G04645, MRPL11,
AT1G65032, AT5G62930, AT4G10720, AT1G45231, AT1G52191, AT4G01455, TFL1, AT3G61550, AT4G03827, AT1G58055, CPK23, CYP705A32, DEG10, ABCG10, OASB, AT5G67411, AT1G06170, PEPKR1, AT3G58600, AT1G23100, AT5G01570, TRM15, AT2G46320, PAB2, AT4G21240,
DIN10, AT3G59780, OPT1, AAO3, CBP60G, D-CDES, rps15ab, AT2G19146, SR1, AT4G24130, AT5G59680, AT1G33250, AT1G65845, AT2G42170, AT5G40800, AT2G37440, ENODL9, AT5G64850, CHIA, PRS2, AT2G46535, AT3G43740, AT3G61898, ROF1, ACS,
RTFL11, AT4G08990, AT1G63860, WRKY53, AT3G04350, AT4G34500, AT3G17080, AT2G03000, AT5G07360, ORP1D, MCM2, AT1G02360, AT5G62460, MIR169h, AT2G30985, AT5G36930, AT5G40100, AT3G51950, NAC032, AT1G26420, AT1G15410, CYP83A1, AT1G20310, AT4G37950, AT5G53940,
LCB1, PAPS3, RLP9, AT5G19680, AT1G77815, CM2, COBL5, AT2G35130, AT2G13760, AT2G33585, MLH1, AT1G55270, AT4G05250, CARA, NGA1, AL4, AT5G49525, MYB107, STN7, MPK5, AT5G13210, AT4G11940, AT4G23460, AT3G62080, SUVR2,
VSR6, AT2G17033, GLIP4, AT3G16070, AT5G35960, AT4G03965, AT3G11395, MYB108, ESP, AT1G53010, AT1G03050, GSTF3, AT5G16880, AT3G09930, RKP, AT1G15400, AT2G16870, AT3G55410, AHP5, AT1G48220, AT1G13000, AT2G42110, RIN13, PIP5K9, NFU1
